# cell fate commitment (GO:0045165)

Organism: Drosophila melanogaster
Source: FlyEnrichr library GO Biological Process GeneRIF
Set type: genes linked to the term through PubMed papers that mention both

Genes (15):
brm, dpp, tup, srp, Dg, wg, Myc, mRpL34, Egfr, ac, l(2)gl, lz, hth, 43510, org-1
